# single-stranded telomeric DNA binding

Organism: Xenopus laevis
Source: Gene Ontology annotations
Aspect: molecular function
Evidence codes: IEA electronic annotation

Binding to single-stranded telomere-associated DNA.

Genes annotated directly (2):
- pot1.L (protection of telomeres 1 L homeolog): enables, IEA
- stn1.S (STN1, CST complex subunit S homeolog): enables, IEA

Identifier: GO:0043047
Synonyms: telomeric ssDNA binding
Parent terms: is a telomeric repeat DNA binding; is a sequence-specific single stranded DNA binding
